# T-lymphocyte deficiency

Organism: Homo sapiens
Source: Enrichr library DisGeNET
Set type: genes associated with a disease
Resource: https://www.disgenet.org

Genes (16):
CD28, DCLRE1C, DGCR, DGCR2, EBI3, FOXP3, HSPA4, IL15RA, IL18R1, ITGAL, ITGB2, ITIH4, PNP, RHOH, STIM1, TBX1
